GO term: tRNA methylthiolation
Species: Xenopus laevis
Database: Gene Ontology annotations
Description: The addition of a methylthioether group (-SCH3) to a nucleotide in a tRNA molecule.
Identifier: GO:0035600
Parent terms: is a tRNA modification
Aspect: biological process
Evidence codes: IEA electronic annotation

Genes annotated directly (1):
- cdkal1.S (CDK5 regulatory subunit associated protein 1-like 1 S homeolog): acts upstream of or within, IEA
